# PMC3750649-1756-8935-6-25-S1.xlsx-Table1-Table S1 Correlations Between Myogenic Differential Methylation And Transcriptional Up- Or Downregulation In Myogenic Vs Nonmyogenic Cells

Organism: Homo sapiens
Source: Enrichr library Rummagene signatures
Set type: gene sets mined from supplementary tables of open-access papers
Resource: https://rummagene.com/

Labelled up (18):
- HOXA10 (homeobox A10)
- HOXA2 (homeobox A2)
- HOXA3 (homeobox A3)
- HOXA4 (homeobox A4)
- HOXA5 (homeobox A5)
- HOXA6 (homeobox A6)
- HOXA7 (homeobox A7)
- HOXB1 (homeobox B1)
- HOXB4 (homeobox B4)
- HOXB5 (homeobox B5)
- HOXB6 (homeobox B6)
- HOXB7 (homeobox B7)
- HOXC12 (homeobox C12)
- HOXC13 (homeobox C13)
- HOXC4 (homeobox C4)
- HOXC5 (homeobox C5)
- HOXD3 (homeobox D3)
- HOXD4 (homeobox D4)

Study: PMC3750649
